Organism: Homo sapiens
Source: Gene Ontology annotations
Aspect: cellular component
Evidence codes: IBA biological aspect of ancestor; IEA electronic annotation

Genes annotated directly (2):
- IFT20 (intraflagellar transport 20): part of, IBA
- IFT172 (intraflagellar transport 172): part of, IEA

Further genes annotated to more specific terms (23):
- IFT122 (intraflagellar transport 122)
- IFT140 (intraflagellar transport 140)
- IFT22 (intraflagellar transport 22)
- IFT25 (intraflagellar transport 25)
- IFT27 (intraflagellar transport 27)
- IFT38 (intraflagellar transport 38)
- IFT43 (intraflagellar transport 43)
- IFT46 (intraflagellar transport 46)
- IFT52 (intraflagellar transport 52)
- IFT54 (intraflagellar transport 54)
- IFT56 (intraflagellar transport 56)
- IFT57 (intraflagellar transport 57)
- IFT70A (intraflagellar transport 70A)
- IFT70B (intraflagellar transport 70B)
- IFT74 (intraflagellar transport 74)
- IFT80 (intraflagellar transport 80)
- IFT81 (intraflagellar transport 81)
- IFT88 (intraflagellar transport 88)
- TTC21A (tetratricopeptide repeat domain 21A)
- TTC21B (tetratricopeptide repeat domain 21B)
- UBXN10 (UBX domain protein 10)
- WDR19 (WD repeat domain 19)
- WDR35 (WD repeat domain 35)

GO term: intraciliary transport particle
A nonmembrane-bound oligomeric protein complex that participates in bidirectional transport of molecules (cargo) along axonemal microtubules.
Identifier: GO:0030990
Synonyms: intraflagellar transport complex; intraflagellar transport particle
Parent terms: is a protein-containing complex
Child terms with annotated genes: intraciliary transport particle A (23); intraciliary transport particle B (18)
